# Familial Intestinal Polyposis

Organism: Homo sapiens
Source: DisGeNET, all sources
Class: Disease or Syndrome

Score 0.3 or more (16):
- AKT1 (AKT serine/threonine kinase 1)
- APC (APC regulator of Wnt signaling pathway)
- CD44 (CD44 molecule (IN blood group))
- CYP26A1 (cytochrome P450 family 26 subfamily A member 1)
- EGFR (epidermal growth factor receptor)
- F5 (coagulation factor V)
- FMO3 (flavin containing dimethylaniline monoxygenase 3)
- ITIH4 (inter-alpha-trypsin inhibitor heavy chain 4)
- MCC (MCC regulator of Wnt signaling pathway)
- MSH3 (mutS homolog 3)
- MUTYH (mutY DNA glycosylase)
- NTHL1 (nth like DNA glycosylase 1)
- PTGS2 (prostaglandin-endoperoxide synthase 2)
- SOD2 (superoxide dismutase 2)
- GREM1 (gremlin 1, DAN family BMP antagonist)
- LRG1 (leucine rich alpha-2-glycoprotein 1)

UMLS: C2713443
